Progressive fusion 2nd-5th proximal interphalangeal joints
Homo sapiens, Human Phenotype Ontology gene annotations

Identifier: HP:0006147
Parent terms: is a Finger symphalangism

Genes with this phenotype in their diseases (1):
- NOG (noggin): tarsal-carpal coalition syndrome (OMIM:186570)
